Organism: Rattus norvegicus
Source: Gene Ontology annotations
Aspect: biological process
Evidence codes: IEA electronic annotation; IEP expression pattern; IMP mutant phenotype; ISO sequence orthology; ISS sequence or structural similarity

Genes annotated directly (9):
- Egr1 (early growth response 1): involved in, IEP PMID:21257751
- Npc1 (NPC intracellular cholesterol transporter 1): acts upstream of or within, ISO
- Ar (androgen receptor): involved in, IEP PMID:2341409; ISO
- Nr3c1 (nuclear receptor subfamily 3, group C, member 1): involved in, ISS; ISO
- Jak2 (Janus kinase 2): involved in, IEA
- Adtrp (androgen-dependent TFPI-regulating protein): involved in, IEA; ISO
- Atp1a2 (ATPase Na+/K+ transporting subunit alpha 2): involved in, IMP (has input ouabain; occurs in cardiac muscle cell) PMID:17442282; IEA; ISO
- Ppp2ca (protein phosphatase 2 catalytic subunit alpha): involved in, IEP PMID:18079279
- Med1 (mediator complex subunit 1): involved in, IEA; ISO

Genes annotated directly: involved in, ISO (6):
Atp1a1, Mgarp, Nkx3-1, Tfpi, Ube2l3, Uri1

Further genes annotated to more specific terms (199):
Abcb1a Abcc2 Abcg2 Abhd2 Ace Acod1 Acvr1 Adcyap1 Agtr1a Agtr1b Agtr2 Ahr Aifm1 Akr1c3 Andpro Anxa1 Aqp1 Arg1 Arg2 Asl Ass1 Atp2b1 Atp5f1a Axin2 Bcl2l1
Bmi1 Bmp4 C13h1orf116 Cacna1g Calcoco1 Carm1 Casp9 Cbx3 Ccdc62 Ccl2 Ccnd2 Cflar Cpe Crh Crhr2 Cst11 Cyp1b1 Daxx Ddit4 Ddx17 Ddx5 Defa3 Dnaja1 Dnmt3b Dspp
Edn1 Egfr Eif4e Eif4ebp1 Eln Ep300 Ephx1 Errfi1 Esr1 Esr2 Esrra Esrrb Esrrg Etnppl Fam107a Fbxo32 Fech Fkbp4 Flt3 Foxo1 Foxo3 Gdnf Gjb2 Gper1 Grin2b
Gsk3a Gsk3b Gstp1 Hcn2 Hcn4 Hdac2 Hey1 Hmbs Hmgcs2 Hnrnpu Hsd3b1 Icam1 Ifnb1 Igf1 Igf1r Igfals Il17a Il6 Isl1 Kdm3a Kdm4c Klf9 L1cam Lmnb1 Mettl21c
Mfn1 Mfn2 Mir125a Mir155 Mir21 Mir455 Mstn mt-Nd3 Muc5ac Myod1 Ncoa1 Nedd4 Neurod1 Nf1 Npas4 Nr1h3 Nr3c2 Nts Olr59 Orm1 Padi2 Paqr8 Park7 Pck1 Pde3a
Pgr Phb1 Pias2 Plat Pnmt Pou4f2 Ppara Ppargc1b Psmc3ip Ptges3 Ran Rbfox2 Reln Rest Rhoa Rhoxf13 Rpl32 Rps6kb1 RT1-Ba RT1-Bb Rwdd1 Rxra Rxrb Rxrg Safb
Scgb2a1 Scnn1a Scnn1b Scnn1g Serpina3n Serpine1 Serpinf1 Sgk1 Smyd3 Sox10 Src Srd5a1 Sstr2 Sstr3 Sstr4 Sstr5 Star Stc1 Taf7 Tbx2 Tfap4 Tgfb1 Tmf1 Trerf1 Trim63
Trip4 Ube3a Ubr5 Ucn2 Ugt1a1 Ugt1a2 Ugt1a3 Ugt1a5 Ugt1a6a Ugt1a7c Ugt1a8 Ugt2b1 Ugt2b15 Usp8 Vegfa Vps54 Wbp2 Ywhah Zdhhc7 Zfp36 Zfp36l1 Zfp36l2 Zfp764l1 Zmiz1

GO term: cellular response to steroid hormone stimulus
Any process that results in a change in state or activity of a cell (in terms of movement, secretion, enzyme production, gene expression, etc.) as a result of a steroid hormone stimulus.
Identifier: GO:0071383
Parent terms: is a cellular response to hormone stimulus; is a response to steroid hormone; is a cellular response to lipid
Child terms with annotated genes: steroid hormone receptor signaling pathway (67); cellular response to corticosteroid stimulus (143); cellular response to progesterone stimulus (9)
